Organism: Homo sapiens
Source: RegNetwork

Targets (24):
EP300, CDK1, AKT1, YWHAZ, YWHAQ, TP73, ATM, SFN, RB1, ARF1, YWHAE, CSNK1A1, TP53, YWHAG, E2F1, YWHAH, CASP3, SMAD3, MDM2, CHEK1, YWHAB, UBE2D1, USP7, CHEK2

Regulator: MDM4 (MDM4 regulator of p53)
